# ciliary neurotrophic factor receptor complex

Organism: Gallus gallus
Source: Gene Ontology annotations
Aspect: cellular component
Evidence codes: IBA biological aspect of ancestor; IEA electronic annotation; ISS sequence or structural similarity

A protein complex that acts as a receptor for the cytokine ciliary neurotrophic factor (CNTF). In humans the receptor complex is a hexamer composed of two molecules each of CNTF and CNTFR and one molecule each of gp130 and LIFR.

Genes annotated directly (4):
- CNTFR (ciliary neurotrophic factor receptor): part of, IBA; IEA; ISS
- IL6R (interleukin 6 receptor): part of, IEA
- IL6ST (interleukin 6 signal transducer): part of, IEA
- LIFR (LIF receptor subunit alpha): part of, IEA

Identifier: GO:0070110
Parent terms: is a plasma membrane signaling receptor complex
